Delayed ability to walk (part 2 of 2)
Homo sapiens, Human Phenotype Ontology gene annotations

A failure to achieve the ability to walk at an appropriate developmental stage. Most children learn to walk in a series of stages, and learn to walk short distances independently between 12 and 15 months.

Identifier: HP:0031936
Synonyms: Delayed walking
Parent terms: is a Delayed gross motor development

Genes with this phenotype in their diseases, continued:
- MEF2C: neurodevelopmental disorder with hypotonia, stereotypic hand movements, and impaired language (OMIM:613443, 6/6)
- MEGF8: MEGF8-related Carpenter syndrome (OMIM:614976, 1/5)
- MID1: Opitz GBBB syndrome (ORPHA:2745, occasional)
- MKS1: Meckel syndrome, type 1 (OMIM:249000, 1/1)
- MPZ: neuropathy, congenital hypomyelinating, 2 (OMIM:618184, 1/1)
- MRAS: Noonan syndrome 11 (OMIM:618499, 1/1)
- MRPS14: combined oxidative phosphorylation deficiency 38 (OMIM:618378, 1/1)
- MRPS25: combined oxidative phosphorylation deficiency 50 (OMIM:619025, 1/1)
- MSL3 (MSL complex subunit 3): Basilicata-Akhtar syndrome (OMIM:301032, 16/16)
- MTPAP: spastic ataxia 4 (OMIM:613672, 1/6)
- MYO9A: myasthenic syndrome, congenital, 24, presynaptic (OMIM:618198)
- MYT1L: intellectual developmental disorder, autosomal dominant 39 (OMIM:616521, 1/1)
- NARS1: neurodevelopmental disorder with microcephaly, impaired language, and gait abnormalities (OMIM:619091, 19/19); neurodevelopmental disorder with microcephaly, impaired language, epilepsy, and gait abnormalities (OMIM:619092, 7/8)
- NAV3: neurodevelopmental disorder with poor or absent speech, dysmorphic facies, and behavioral abnormalities (OMIM:621182, 5/6)
- NBEA: neurodevelopmental disorder with or without early-onset generalized epilepsy (OMIM:619157, 8/22)
- NCAPG2: Khan-Khan-Katsanis syndrome (OMIM:618460, 1/2)
- NCDN: neurodevelopmental disorder with infantile epileptic spasms (OMIM:619373, 2/2)
- NDC1: neurodevelopmental disorder with achalasia, polyneuropathy, and alacrima (OMIM:621328, 5/6)
- NDUFA1: mitochondrial complex I deficiency, nuclear type 12 (OMIM:301020, 1/3)
- NDUFA12: mitochondrial complex I deficiency, nuclear type 23 (OMIM:618244, 1/1)
- NEUROD2: developmental and epileptic encephalopathy, 72 (OMIM:618374, 2/2)
- NFASC: neurodevelopmental disorder with central and peripheral motor dysfunction (OMIM:618356)
- NFIX: Marshall-Smith syndrome (OMIM:602535, 1/2)
- NFU1: hereditary spastic paraplegia 93 (OMIM:620938, 8/8)
- NMNAT1: spondyloepiphyseal dysplasia, sensorineural hearing loss, impaired intellectual development, and leber congenital amaurosis (OMIM:619260, 3/3)
- NONO: intellectual developmental disorder, X-linked, syndromic 34 (OMIM:300967, 4/4)
- NOTCH3: autosomal recessive cerebral arteriopathy with subcortical infarcts and leukoencephalopathy 1 (OMIM:621295, 1/2)
- NSD1: Sotos syndrome (OMIM:117550, 1/1)
- NUDT2: intellectual developmental disorder with or without peripheral neuropathy (OMIM:619844, 2/2)
- ODC1: neurodevelopmental disorder with alopecia and brain abnormalities (OMIM:619075, 3/3)
- OPHN1: intellectual developmental disorder, X-linked, syndromic, Billuart type (OMIM:300486, 1/5)
- OTUD7A (OTU deubiquitinase 7A): neurodevelopmental disorder with hypotonia and seizures (OMIM:620790, 2/2)
- PACS2: developmental and epileptic encephalopathy, 66 (OMIM:618067, 8/12)
- PAK1: intellectual developmental disorder with macrocephaly, seizures, and speech delay (OMIM:618158)
- PAK3 (p21 (RAC1) activated kinase 3): intellectual developmental disorder, X-linked 30 (OMIM:300558, 2/2)
- PCYT2: spastic paraplegia 82, autosomal recessive (OMIM:618770, 5/5)
- PGAP1: intellectual disability, autosomal recessive 42 (OMIM:615802, 5/5)
- PGM2L1 (phosphoglucomutase 2 like 1): neurodevelopmental disorder with hypotonia, dysmorphic facies, and skin abnormalities (OMIM:620191, 3/4)
- PHEX: X-linked hypophosphatemia (ORPHA:89936, frequent); X-linked dominant hypophosphatemic rickets (OMIM:307800, 1/1)
- PIEZO2: arthrogryposis, distal, with impaired proprioception and touch (OMIM:617146)
- PIGC: glycosylphosphatidylinositol biosynthesis defect 16 (OMIM:617816, 3/3)
- PIGG: Early-onset epilepsy-intellectual disability-brain anomalies syndrome (ORPHA:488635, frequent)
- PIGO: hyperphosphatasia with impaired intellectual development syndrome 2 (OMIM:614749, 3/3)
- PLOD1: Ehlers-Danlos syndrome, kyphoscoliotic type 1 (OMIM:225400, 6/6)
- PLP1: Pelizaeus-Merzbacher disease, classic form (ORPHA:280219, very frequent)
- PMPCA: Autosomal recessive cerebelloparenchymal disorder type 3 (ORPHA:1170, very frequent); autosomal recessive spinocerebellar ataxia 2 (OMIM:213200, 16/16)
- PNPLA2: neutral lipid storage myopathy (OMIM:610717, very rare)
- POLR1A: leukodystrophy, hypomyelinating, 27 (OMIM:620675, 2/2)
- POLR1C: leukodystrophy, hypomyelinating, 11 (OMIM:616494, 5/8)
- POLR2A: neurodevelopmental disorder with hypotonia and variable intellectual and behavioral abnormalities (OMIM:618603)
- POLR3B: Charcot-Marie-Tooth disease, demyelinating, IIA 1I (OMIM:619742, 3/6)
- POMK: muscular dystrophy-dystroglycanopathy type C12 (OMIM:616094, 2/2)
- POMT1: autosomal recessive limb-girdle muscular dystrophy type 2K (OMIM:609308, 5/5)
- PPFIA3: PPFIA3-related neurodevelopmental disorder (OMIM:621122, 4/6)
- PPP2CA: Houge-Janssens syndrome 3 (OMIM:618354)
- PPP2R5C: Houge-Janssens syndrome 4 (OMIM:621185, 17/19)
- PPP2R5D: Houge-Janssens syndrome 1 (OMIM:616355, 9/11); Houge-Janssens syndrome type 1 (ORPHA:457279, very frequent)
- PRMT7: short stature-brachydactyly-obesity-global developmental delay syndrome (OMIM:617157, 6/6)
- PUM1: neurodevelopmental disorder with motor abnormalities, seizures, and facial dysmorphism (OMIM:620719, 1/1)
- PUS7 (pseudouridine synthase 7): intellectual developmental disorder with abnormal behavior, microcephaly, and short stature (OMIM:618342)
- RAB11B: neurodevelopmental disorder with ataxic gait, absent speech, and decreased cortical white matter (OMIM:617807, 4/4)
- RAB3GAP1: Martsolf Syndrome 2 (OMIM:619420, 2/2)
- RAB3GAP2: Martsolf syndrome 1 (OMIM:212720, 2/2)
- RAD51: Fanconi anemia complementation group R (OMIM:617244, 1/1)
- RAI1: PMP22-RAI1 contiguous gene duplication syndrome (ORPHA:477817, very frequent)
- RALA: Hiatt-Neu-Cooper neurodevelopmental syndrome (OMIM:619311, 8/11)
- RBL2: Brunet-Wagner neurodevelopmental syndrome (OMIM:619690, 2/2)
- RBSN: Kariminejad neurodevelopmental syndrome (OMIM:620937, 2/2)
- RETREG1: neuropathy, hereditary sensory and autonomic, type 2B (OMIM:613115, 2/4)
- RNU12: autosomal recessive spinocerebellar ataxia 33 (OMIM:620208, 6/6)
- RNU2-2: developmental and epileptic encephalopathy 119 (OMIM:621304, 14/16)
- RNU4-2: neurodevelopmental disorder with hypotonia, brain anomalies, distinctive facies, and absent language (OMIM:620851, 46/47)
- RNU5B-1: neurodevelopmental disorder with seizures and joint laxity (OMIM:621302, 14/15)
- RNU6ATAC: Mendez-Johnson immunoneurologic syndrome (OMIM:621585, 1/1)
- ROGDI: amelocerebrohypohidrotic syndrome (OMIM:226750, 4/4)
- RORA: intellectual developmental disorder with or without epilepsy or cerebellar ataxia (OMIM:618060, 8/12)
- RPL10: intellectual developmental disorder, X-linked, syndromic 35 (OMIM:300998, 1/2)
- RTN2: neuronopathy, distal hereditary motor, autosomal recessive 11, with spasticity (OMIM:620854, 2/11)
- RUBCN: autosomal recessive spinocerebellar ataxia 15 (OMIM:615705, 3/3)
- RUSC2: intellectual developmental disorder, autosomal recessive 61 (OMIM:617773)
- RYR1: central core myopathy (OMIM:117000, 4/4); King Denborough syndrome (OMIM:619542, 1/1)
- RYR3: congenital myopathy 20 (OMIM:620310, 1/2)
- SATB1: KOHLSCHUTTER-TONZ SYNDROME-LIKE (OMIM:619229, 4/25)
- SCAF4: Fliedner-Zweier syndrome (OMIM:620511, 2/10)
- SCN8A: myoclonus, familial, 2 (OMIM:618364, 1/2)
- SDHB: mitochondrial complex 2 deficiency, nuclear type 4 (OMIM:619224, 1/1)
- SELENON: rigid spine muscular dystrophy 1 (OMIM:602771, 4/17)
- SEMA6B: epilepsy, progressive myoclonic, 11 (OMIM:618876, 3/4)
- SET: intellectual developmental disorder, autosomal dominant 58 (OMIM:618106)
- SETD5: intellectual disability-facial dysmorphism syndrome due to SETD5 haploinsufficiency (OMIM:615761, 2/2)
- SGSM3: autosomal recessive intellectual developmental disorder 84 (OMIM:620401, 11/11)
- SHMT2: neurodevelopmental disorder with cardiomyopathy, spasticity, and brain abnormalities (OMIM:619121, 5/5)
- SHOC2: Noonan syndrome-like disorder with loose anagen hair 1 (OMIM:607721, 7/8)
- SIGMAR1: Juvenile amyotrophic lateral sclerosis (ORPHA:300605, frequent)
- SKOR2: Valence-Farazi cerebellar ataxia syndrome (OMIM:621386, 4/4)
- SLC12A2: Delpire-McNeill syndrome (OMIM:619083)
- SLC16A2: Allan-Herndon-Dudley syndrome (ORPHA:59, frequent)
- SLC18A2: brain dopamine-serotonin vesicular transport disease (OMIM:618049, 1/1)
- SLC25A1: myasthenic syndrome, congenital, 23, presynaptic (OMIM:618197)
- SLC25A12: developmental and epileptic encephalopathy, 39 (OMIM:612949, 2/2)
- SLC25A42: metabolic crises, recurrent, with variable encephalomyopathic features and neurologic regression (OMIM:618416, 1/1)
- SLC37A4: congenital disorder of glycosylation, type IIw (OMIM:619525, 1/1)
- SLC5A7: congenital myasthenic syndrome 20 (OMIM:617143, 5/5)
- SLC9A1: Lichtenstein-Knorr syndrome (OMIM:616291, 3/3)
- SLC9A7: intellectual developmental disorder, X-linked 108 (OMIM:301024, 2/5)
- SMARCA2: blepharophimosis-impaired intellectual development syndrome (OMIM:619293, 10/14)
- SMARCD1: Coffin-Siris syndrome 11 (OMIM:618779, 4/5)
- SMC1A: developmental and epileptic encephalopathy, 85, with or without midline brain defects (OMIM:301044, 1/1)
- SNAP25: congenital myasthenic syndrome 18 (OMIM:616330, 1/1)
- SNRPN (small nuclear ribonucleoprotein polypeptide N): Angelman syndrome due to imprinting defect in 15q11-q13 (ORPHA:411515, frequent)
- SON: ZTTK syndrome (OMIM:617140, 1/1)
- SORD: Juvenile amyotrophic lateral sclerosis (ORPHA:300605, frequent)
- SOX4: Coffin-Siris syndrome 10 (OMIM:618506, 3/4)
- SPG11: Juvenile amyotrophic lateral sclerosis (ORPHA:300605, frequent)
- SPOP: neurodevelopmental disorder with microcephaly and dysmorphic facies (OMIM:618828, 1/2); Nabais Sa-de Vries Syndrome, Type 2 (OMIM:618829, 2/5)
- SPTLC1: Juvenile amyotrophic lateral sclerosis (ORPHA:300605, frequent)
- SPTLC2 (serine palmitoyltransferase long chain base subunit 2): Juvenile amyotrophic lateral sclerosis (ORPHA:300605, frequent)
- SPTSSA: spastic paraplegia 90A, autosomal dominant (OMIM:620416, 2/2); spastic paraplegia 90B, autosomal recessive (OMIM:620417, 1/1)
- SRCAP: Floating-Harbor syndrome (OMIM:136140, 1/1)
- SRRM2: intellectual developmental disorder, autosomal dominant 72 (OMIM:620439, 8/22)
- STAG2: Mullegama-Klein-Martinez syndrome (OMIM:301022)
- SYNE1: Juvenile amyotrophic lateral sclerosis (ORPHA:300605, frequent); arthrogryposis multiplex congenita 3, myogenic type (OMIM:618484, 2/2)
- SYT1: infantile hypotonia-oculomotor anomalies-hyperkinetic movements-developmental delay syndrome (OMIM:618218, 4/4)
- TAF4: intellectual developmental disorder, autosomal dominant 73 (OMIM:620450, 3/3)
- TANGO2: Recurrent metabolic encephalomyopathic crises-rhabdomyolysis-cardiac arrhythmia-intellectual disability syndrome (ORPHA:480864, frequent)
- TARDBP: Juvenile amyotrophic lateral sclerosis (ORPHA:300605, frequent)
- TBR1: intellectual developmental disorder with autism and speech delay (OMIM:606053)
- TCF20: developmental delay with variable intellectual impairment and behavioral abnormalities (OMIM:618430, 2/2)
- TFG: hereditary spastic paraplegia 57 (OMIM:615658, 2/2)
- TG: thyroid dyshormonogenesis 3 (OMIM:274700, 2/2)
- TIMM50: 3-methylglutaconic aciduria type 9 (OMIM:617698, 4/4); 3-methylglutaconic aciduria type 9 (ORPHA:505216, very frequent)
- TM2D3: neurocardiorenal malformation syndrome (OMIM:621379, 4/4)
- TMEM106B: leukodystrophy, hypomyelinating, 16 (OMIM:617964, 1/4)
- TMEM147: neurodevelopmental disorder with facial dysmorphism, absent language, and pseudo-pelger-huet anomaly (OMIM:620075, 21/21)
- TMEM163: leukodystrophy, hypomyelinating, 25 (OMIM:620243, 2/2)
- TMEM222: neurodevelopmental disorder with motor and speech delay and behavioral abnormalities (OMIM:619470, 17/17)
- TMEM63A (transmembrane protein 63A): leukodystrophy, hypomyelinating, 19, transient infantile (OMIM:618688, 4/4)
- TMEM94: intellectual developmental disorder with cardiac defects and dysmorphic facies (OMIM:618316)
- TMTC3: lissencephaly 8 (OMIM:617255)
- TNPO3: autosomal dominant limb-girdle muscular dystrophy type 1F (OMIM:608423, 6/32)
- TPM2: congenital myopathy 23 (OMIM:609285, 1/7)
- TRA2B: Ramond-Elliott neurodevelopmental syndrome (OMIM:621421, 12/12)
- TRAPPC10 (trafficking protein particle complex subunit 10): neurodevelopmental disorder with microcephaly, short stature, and speech delay (OMIM:620027, 8/8)
- TRAPPC9: intellectual developmental disorder, autosomal recessive 13 (OMIM:613192)
- TRIM2: Charcot-Marie-Tooth disease type 2R (OMIM:615490, 1/1)
- TRIM8: focal segmental glomerulosclerosis and neurodevelopmental syndrome (OMIM:619428, 5/5)
- TRIO: intellectual developmental disorder, autosomal dominant 63, with macrocephaly (OMIM:618825, 9/9); intellectual developmental disorder, autosomal dominant 44, with microcephaly (OMIM:617061, 5/11)
- TRIT1: combined oxidative phosphorylation deficiency 35 (OMIM:617873, 1/1)
- TRMT1: intellectual developmental disorder, autosomal recessive 68 (OMIM:618302, 3/3)
- TRMT2B: Juvenile amyotrophic lateral sclerosis (ORPHA:300605, frequent)
- TRPM3: neurodevelopmental disorder with hypotonia, dysmorphic facies, and skeletal anomalies, with or without seizures (OMIM:620224, 8/8)
- TRRAP: developmental delay with or without dysmorphic facies and autism (OMIM:618454)
- TTI1 (TELO2 interacting protein 1): neurodevelopmental disorder with microcephaly and movement abnormalities (OMIM:620445, 9/11)
- TTI2: intellectual developmental disorder, autosomal recessive 39 (OMIM:615541, 3/3)
- UBE3A: Angelman syndrome (OMIM:105830, 22/22); Angelman syndrome due to imprinting defect in 15q11-q13 (ORPHA:411515, frequent)
- UBQLN2: Juvenile amyotrophic lateral sclerosis (ORPHA:300605, frequent)
- UBR5: neurodevelopmental disorder with speech delay and behavioral abnormalities (OMIM:621372, 3/5)
- UGGT1: Congenital disorder of glycosylation, type IICC (OMIM:621381, 8/10)
- UNC13A: neurodevelopmental disorder with speech delay, movement abnormalities, and seizures (OMIM:621456, 2/2); neurodevelopmental disorder with hypotonia, epilepsy, and absent speech (OMIM:621455, 5/5)
- VLDLR: cerebellar ataxia, impaired intellectual development, and dysequilibrium syndrome 1 (OMIM:224050, 4/4)
- VPS13B: Cohen syndrome (OMIM:216550, 1/1)
- WASF1: neurodevelopmental disorder with absent language and variable seizures (OMIM:618707, 5/5)
- WASHC4: intellectual developmental disorder, autosomal recessive 43 (OMIM:615817, 2/2)
- WDR26 (WD repeat domain 26): Intellectual disability-seizures-abnormal gait-facial dysmorphism syndrome (ORPHA:513456, frequent); Skraban-Deardorff syndrome (OMIM:617616)
- WDR4: Galloway-Mowat syndrome 6 (OMIM:618347, 2/2)
- WDR45: neurodegeneration with brain iron accumulation 5 (OMIM:300894, 3/5)
- WDR81: cerebellar ataxia, impaired intellectual development, and dysequilibrium syndrome 2 (OMIM:610185, 1/2)
- WDR83OS: neurodevelopmental disorder with variable familial hypercholanemia (OMIM:621016, 11/12)
- XYLT1: Desbuquois dysplasia 2 (OMIM:615777, 2/7)
- YWHAZ: Popov-Chang syndrome (OMIM:618428, 1/1)
- YY1: Gabriele-de Vries syndrome (ORPHA:506358, frequent)
- ZBTB11: intellectual developmental disorder, autosomal recessive 69 (OMIM:618383, 2/3)
- ZC4H2: Wieacker-Wolff syndrome, female-restricted (OMIM:301041)
- ZEB2: Mowat-Wilson syndrome due to a ZEB2 point mutation (ORPHA:261552, frequent); Mowat-Wilson syndrome due to monosomy 2q22 (ORPHA:261537, frequent)
- ZFX: intellectual developmental disorder, X-linked, syndromic 37 (OMIM:301118, 15/18)
- ZNF148 (zinc finger protein 148): global developmental delay, absent or hypoplastic corpus callosum, and dysmorphic facies (OMIM:617260, 3/3)
- ZNF407: short stature, impaired intellectual development, microcephaly, hypotonia, and ocular anomalies (OMIM:619557, 2/2)
- ZRSR2: orofaciodigital syndrome 21 (OMIM:301132, 2/3)
- ZSWIM6: neurodevelopmental disorder with movement abnormalities, abnormal gait, and autistic features (OMIM:617865)
